Set: REACTOME_NON_INTEGRIN_MEMBRANE_ECM_INTERACTIONS
Species: Mus musculus
Database: MSigDB 2026.2.Mm, Reactome pathways
Description: Non-integrin membrane-ECM interactions
Exact source: R-MMU-3000171

Members (54):
- Acta1 (actin alpha 1, skeletal muscle)
- Acta2 (actin alpha 2, smooth muscle, aorta)
- Actb (actin, beta)
- Actc1 (actin, alpha, cardiac muscle 1)
- Actg1 (actin, gamma, cytoplasmic 1)
- Actg2 (actin, gamma 2, smooth muscle, enteric)
- Agrn (agrin)
- Col10a1 (collagen, type X, alpha 1)
- Col11a1 (collagen, type XI, alpha 1)
- Col11a2 (collagen, type XI, alpha 2)
- Col2a1 (collagen, type II, alpha 1)
- Col3a1 (collagen, type III, alpha 1)
- Col4a1 (collagen, type IV, alpha 1)
- Col4a2 (collagen, type IV, alpha 2)
- Col4a5 (collagen, type IV, alpha 5)
- Col4a6 (collagen, type IV, alpha 6)
- Col5a1 (collagen, type V, alpha 1)
- Col5a2 (collagen, type V, alpha 2)
- Col5a3 (collagen, type V, alpha 3)
- Dag1 (dystroglycan 1)
- Ddr1 (discoidin domain receptor family, member 1)
- Ddr2 (discoidin domain receptor family, member 2)
- Dmd (dystrophin, muscular dystrophy)
- Drp2 (dystrophin related protein 2)
- Dtna (dystrobrevin alpha)
- Dtnb (dystrobrevin, beta)
- Fgf2 (fibroblast growth factor 2)
- Fn1 (fibronectin 1)
- Itga2 (integrin alpha 2)
- Itga6 (integrin alpha 6)
- Itgav (integrin alpha V)
- Itgb1 (integrin beta 1 (fibronectin receptor beta))
- Itgb3 (integrin beta 3)
- Itgb4 (integrin beta 4)
- Lama4 (laminin, alpha 4)
- Megf11 (multiple EGF-like-domains 11)
- Sdc1 (syndecan 1)
- Sdc2 (syndecan 2)
- Sdc3 (syndecan 3)
- Sdc4 (syndecan 4)
- Sgca (sarcoglycan, alpha (dystrophin-associated glycoprotein))
- Sgcb (sarcoglycan, beta (dystrophin-associated glycoprotein))
- Sgcd (sarcoglycan, delta (dystrophin-associated glycoprotein))
- Sgce (sarcoglycan, epsilon)
- Sgcg (sarcoglycan, gamma (dystrophin-associated glycoprotein))
- Sgcz (sarcoglycan zeta)
- Snta1 (syntrophin, acidic 1)
- Sntb1 (syntrophin, basic 1)
- Sntb2 (syntrophin, basic 2)
- Sntg2 (syntrophin, gamma 2)
- Sspn (sarcospan)
- Tgfb1 (transforming growth factor, beta 1)
- Utrn (utrophin)
- Vtn (vitronectin)
